Structure: SIAVR
Species: Caenorhabditis elegans
Database: Alliance of Genome Resources curated wild-type expression
Description: Receives a few synapses in the ring, has a posteriorly directed process that runs sublaterally
Identifier: WBbt:0004983
Parent terms: is a SIA; is a head neuron; is a embryonic cell; part of ventral ganglion (ant)

Genes expressed here (59):
- ace-3 (Carboxylic ester hydrolase): (Nematoda Life Stage, in situ reporter) PMID:26705699
- ace-4 (Carboxylic ester hydrolase): (Nematoda Life Stage, in situ reporter) PMID:26705699
- acr-15 (Acetylcholine receptor subunit alpha-type acr-15): (Nematoda Life Stage, in situ reporter) PMID:17081982
- ceh-100 (Homeobox domain-containing protein): (L4 larva Ce, expression assay) PMID:32814896
- ceh-17 (Homeobox protein ceh-17): (L4 larva Ce, in situ reporter) PMID:32814896; (Nematoda Life Stage, immunohistochemistry) PMID:10887091
- ceh-18 (Homeobox protein ceh-18;POU domain protein): (L4 larva Ce, in situ reporter) PMID:32814896
- ceh-21 (Homeobox protein ceh-21): (L4 larva Ce, in situ reporter) PMID:32814896
- ceh-24 (Homeobox protein ceh-24): (larva Ce, in situ reporter) PMID:28846083; (fully-elongated embryo Ce, in situ reporter) PMID:28846083; 9 more
- ceh-30 (Homeobox protein ceh-30): (L4 larva Ce, in situ reporter) PMID:32814896
- ceh-38 (Homeobox protein ceh-38;One cut domain family member): (L4 larva Ce, in situ reporter) PMID:32814896
- ceh-39 (Homeobox protein ceh-39): (L4 larva Ce, in situ reporter) PMID:32814896
- ceh-41 (Homeobox domain-containing protein): (L4 larva Ce, in situ reporter) PMID:32814896
- ceh-44 (Homeobox protein cut-like ceh-44): (L4 larva Ce, expression assay) PMID:32814896
- ceh-48 (One cut domain family member): (L4 larva Ce, in situ reporter) PMID:32814896
- ceh-58 (Homeobox domain-containing protein): (L4 larva Ce, expression assay) PMID:32814896
- ceh-74 (Homeobox domain-containing protein): (L4 larva Ce, in situ reporter) PMID:32814896
- ceh-82 (Homeobox domain-containing protein): (L4 larva Ce, in situ reporter) PMID:32814896
- ceh-88 (Homeobox domain-containing protein): (L4 larva Ce, in situ reporter) PMID:32814896
- ceh-89 (Homeodomain-only protein): (L4 larva Ce, expression assay) PMID:32814896
- cho-1 (High-affinity choline transporter 1): (Nematoda Life Stage, in situ reporter) PMID:26705699; (Nematoda Life Stage, in situ reporter) PMID:33378642
- cog-1 (Homeobox domain-containing protein): (Nematoda Life Stage, in situ reporter) PMID:12482710
- dop-2 (Dopamine receptor 2): (Nematoda Life Stage, in situ reporter) PMID:33378642; (Nematoda Life Stage, in situ reporter) PMID:19609300; 1 more
- dop-3 (Dopamine receptor 3): (Nematoda Life Stage, in situ reporter) PMID:19609300
- efn-2 (Ephrin RBD domain-containing protein): (Nematoda Life Stage, in situ reporter) PMID:23979582
- gab-1 (Gamma-aminobutyric acid receptor subunit beta): (Nematoda Life Stage, in situ reporter) PMID:27740909
- glr-4 (GLutamate Receptor family (AMPA)): (Nematoda Life Stage, in situ reporter) PMID:33378642
- gnrr-6 (G-protein coupled receptors family 1 profile domain-containing protein): (Nematoda Life Stage, in situ reporter) PMID:32555288
- goa-1 (Guanine nucleotide-binding protein G(o) subunit alpha): (Nematoda Life Stage, in situ reporter) PMID:7886454
- grk-2 (G protein-coupled receptor kinase 2): (Nematoda Life Stage, in situ reporter) PMID:28968387
- kal-1 (WAP-type 'four-disulfide core): (Nematoda Life Stage, in situ reporter) PMID:32273286
- knl-1 (Outer kinetochore KNL1 complex subunit knl-1): (Nematoda Life Stage, expression assay) PMID:38656792
- lgc-37 (Ligand-Gated ion Channel): (Nematoda Life Stage, in situ reporter) PMID:27740909
- lgc-56 (Ligand-Gated ion Channel;Ligand-gated ion channel 50): (Nematoda Life Stage, in situ reporter) PMID:33378642
- lgc-58 (Ligand-Gated ion Channel): (Nematoda Life Stage, in situ reporter)
- lim-4 (LIM/homeobox protein lim-4): (Nematoda Life Stage, in situ reporter) PMID:10421632; (L4 larva Ce, in situ reporter) PMID:32814896
- lin-41 (Protein lin-41): (Nematoda Life Stage, expression assay) PMID:35622497
- ndc-80 (Kinetochore protein ndc-80): (Nematoda Life Stage, expression assay) PMID:38656792
- ocr-2 (Ion transport domain-containing protein): (Nematoda Life Stage, in situ reporter) PMID:33378642
- octr-1 (G-protein coupled receptors family 1 profile domain-containing protein): (Nematoda Life Stage, in situ reporter) PMID:30988167
- odr-2 (Homolog of Odr-2 (Two);Protein quiver;Protein sleepless): (Nematoda Life Stage, in situ reporter) PMID:11139503
- pdf-1 (Pigment dispersing factor homolog pdf-1): (Nematoda Life Stage, in situ reporter) PMID:23143519; (Nematoda Life Stage, in situ reporter) PMID:33378642
- rig-6 (Contactin rig-6): (Nematoda Life Stage, in situ reporter) PMID:19341471
- sax-3 (Protein sax-3): (Nematoda Life Stage, in situ reporter) PMID:9458046; (Nematoda Life Stage, in situ reporter) PMID:33378642
- ser-2 (G-protein coupled receptors family 1 profile domain-containing protein;Tyramine receptor Ser-2): (Nematoda Life Stage, in situ reporter) PMID:14568548; (Nematoda Life Stage, in situ reporter) PMID:33378642
- ser-3 (G-protein coupled receptors family 1 profile domain-containing protein): (Nematoda Life Stage, in situ reporter) PMID:17021164; (Nematoda Life Stage, in situ reporter) PMID:30988167
- ser-6 (G-protein coupled receptors family 1 profile domain-containing protein): (Nematoda Life Stage, in situ reporter) PMID:24446241; (Nematoda Life Stage, in situ reporter) PMID:30988167
- sro-1 (G-protein coupled receptors family 1 profile domain-containing protein): (Nematoda Life Stage, in situ reporter) PMID:7585938; (Nematoda Life Stage, in situ reporter) PMID:33378642
- sup-9 (Two pore potassium channel protein sup-9): (Nematoda Life Stage, in situ reporter) PMID:14534247
- syg-1 (Ig-like domain-containing protein;Synaptogenesis protein syg-1): (Nematoda Life Stage, in situ reporter) PMID:19341471
- unc-103 (Cyclic nucleotide-binding domain-containing protein;Potassium voltage-gated channel unc-103): (Nematoda Life Stage, in situ reporter) PMID:12684455; (Nematoda Life Stage, in situ reporter) PMID:16399684
- unc-17 (Vesicular acetylcholine transporter unc-17): (Nematoda Life Stage, in situ reporter) PMID:26705699
- unc-42 (Homeobox protein unc-42): (Nematoda Life Stage, expression assay) PMID:34165428
- unc-47 (Vesicular GABA transporter): (Nematoda Life Stage, in situ reporter) PMID:27740909
- unc-7 (Innexin;Innexin unc-7): (Nematoda Life Stage, in situ reporter) PMID:19621339
- unc-9 (Innexin;Innexin unc-9): (Nematoda Life Stage, in situ reporter) PMID:19621339
- unc-93 (Putative potassium channel regulatory protein unc-93): (Nematoda Life Stage, in situ reporter) PMID:14534247
- vab-8 (Kinesin-like protein vab-8): (Nematoda Life Stage, immunohistochemistry) PMID:9581759
- zag-1 (Zinc finger E-box-binding homeobox protein zag-1): (L4 larva Ce, in situ reporter) PMID:32814896; (Nematoda Life Stage, in situ reporter) PMID:30291162
- zfh-2 (Zinc Finger and Homeobox;Zinc finger homeobox protein 4;Zinc finger protein): (L4 larva Ce, expression assay) PMID:32814896
